Organism: Homo sapiens
Source: RegNetwork

Targets (12):
BCL2, BID, CCNA1, CCNA2, CEBPA, CRABP1, CXCR4, GFI1, ID2, JUP, LEF1, SOX9

Regulator: ZBTB16 (zinc finger and BTB domain containing 16)
